adenylosuccinate synthase activity
Mus musculus, Gene Ontology annotations

Catalysis of the reaction: L-aspartate + GTP + IMP = N(6)-(1,2-dicarboxyethyl)-AMP + GDP + 3 H+ + phosphate.

Identifier: GO:0004019
Parent terms: is a ligase activity, forming carbon-nitrogen bonds
Aspect: molecular function
Evidence codes: IBA biological aspect of ancestor; IDA direct assay; IEA electronic annotation; ISO sequence orthology

Genes annotated directly (2):
- Adss2 (adenylosuccinate synthase 2): enables, IDA PMID:12482871; IDA PMID:1939273; IDA PMID:8308018; IEA; 2 more
- Adss1 (adenylosuccinate synthase 1): enables, IDA PMID:11560929; IDA PMID:12482871; IDA PMID:1939273; IDA PMID:8308018; 3 more
